T-Cell antigen Receptor (TCR) Signaling Pathway
Homo sapiens, miEAA, miRPathDB WikiPathways mature

microRNAs (79):
hsa-miR-4261, hsa-miR-663a, hsa-miR-4632-3p, hsa-miR-1183, hsa-miR-143-3p, hsa-miR-433-3p, hsa-miR-21-5p, hsa-miR-195-5p, hsa-miR-371b-3p, hsa-miR-494-3p, hsa-miR-6859-3p, hsa-miR-196b-5p, hsa-miR-422a, hsa-miR-34a-5p, hsa-miR-146b-5p, hsa-miR-184, hsa-miR-1208, hsa-miR-4524a-5p, hsa-miR-19a-3p, hsa-miR-654-3p, hsa-miR-887-3p, hsa-miR-487a-3p, hsa-miR-7973, hsa-miR-200a-3p, hsa-miR-106a-5p,
hsa-miR-139-5p, hsa-miR-7-5p, hsa-miR-585-3p, hsa-miR-429, hsa-miR-33b-5p, hsa-miR-6846-3p, hsa-miR-107, hsa-miR-668-3p, hsa-miR-3927-5p, hsa-miR-29b-3p, hsa-miR-211-5p, hsa-miR-125a-5p, hsa-miR-155-5p, hsa-miR-451a, hsa-miR-200c-3p, hsa-miR-133b, hsa-miR-875-5p, hsa-miR-4524b-5p, hsa-miR-378a-3p, hsa-miR-206, hsa-miR-146a-5p, hsa-miR-448, hsa-miR-370-3p, hsa-miR-15a-5p, hsa-miR-550a-3p,
hsa-miR-3940-3p, hsa-miR-1268a, hsa-miR-34b-3p, hsa-miR-365a-3p, hsa-miR-4643, hsa-miR-29a-3p, hsa-miR-138-5p, hsa-miR-5089-3p, hsa-miR-196b-3p, hsa-miR-574-3p, hsa-miR-15b-5p, hsa-miR-1268b, hsa-miR-23a-3p, hsa-miR-126-3p, hsa-miR-2054, hsa-miR-200b-3p, hsa-miR-204-5p, hsa-miR-9-3p, hsa-miR-497-5p, hsa-miR-6784-5p, hsa-miR-203a-3p, hsa-miR-141-3p, hsa-miR-449a, hsa-miR-34c-5p, hsa-miR-27a-5p,
hsa-miR-3191-5p, hsa-miR-23b-3p, hsa-miR-3134, hsa-miR-455-5p
